Erythrocytes, Salivary gland
Mus musculus, singleCellBase

Papers: Generation of a Single-Cell RNAseq Atlas of Murine Salivary Gland Development
Tissue: Salivary gland

Markers, PMID 33305192 (1):
- Alas2 (aminolevulinic acid synthase 2, erythroid)
